Encephalopathy bovine spongiform
Homo sapiens, miEAA, MNDR precursor

microRNAs (13):
hsa-mir-106b, hsa-mir-125a, hsa-mir-132, hsa-mir-143, hsa-mir-145, hsa-mir-191, hsa-mir-195, hsa-mir-30a, hsa-mir-30d, hsa-mir-342, hsa-mir-361, hsa-mir-490, hsa-mir-494
